Organism: Homo sapiens
Source: Probes & Drugs

Targets (5):
- SLK (STE20 like kinase): biochemical pActivity 6.4
- STK10 (serine/threonine kinase 10): biochemical pActivity 5.46
- GSK3B (glycogen synthase kinase 3 beta): biochemical pActivity 6.69
- GSK3A (glycogen synthase kinase 3 alpha): biochemical pActivity 6.69
- COQ8A (coenzyme Q8A): inhibitor; biochemical pActivity 5.92

Compound: SB-331032
